microRNA set: SLC22A14
Species: Homo sapiens
Database: miEAA, miRTarBase mature

microRNAs (1):
- hsa-miR-128-3p
